Organism: Homo sapiens
Source: DSigDB
Evidence: ChEMBL activity

Targets (1):
- ALB (albumin)

Compound: warfarin
